Gene set: SUMOylation Of Intracellular Receptors R-HSA-4090294
Species: Homo sapiens
Database: Enrichr library Reactome 2022
Set type: genes taking part in a curated pathway
Resource: https://reactome.org/download-data

Genes (29):
- AREG (amphiregulin)
- NR5A2 (nuclear receptor subfamily 5 group A member 2)
- PIAS1 (protein inhibitor of activated STAT 1)
- NR3C2 (nuclear receptor subfamily 3 group C member 2)
- RORA (RAR related orphan receptor A)
- NR1H3 (nuclear receptor subfamily 1 group H member 3)
- VDR (vitamin D receptor)
- PGR (progesterone receptor)
- PIAS4 (protein inhibitor of activated STAT 4)
- THRB (thyroid hormone receptor beta)
- NR1H2 (nuclear receptor subfamily 1 group H member 2)
- PPARG (peroxisome proliferator activated receptor gamma)
- NR2C1 (nuclear receptor subfamily 2 group C member 1)
- PIAS3 (protein inhibitor of activated STAT 3)
- THRA (thyroid hormone receptor alpha)
- ESR1 (estrogen receptor 1)
- UBE2I (ubiquitin conjugating enzyme E2 I)
- SUMO1 (small ubiquitin like modifier 1)
- NR5A1 (nuclear receptor subfamily 5 group A member 1)
- NR3C1 (nuclear receptor subfamily 3 group C member 1)
- NR4A2 (nuclear receptor subfamily 4 group A member 2)
- RARA (retinoic acid receptor alpha)
- NR1H4 (nuclear receptor subfamily 1 group H member 4)
- NR1I2 (nuclear receptor subfamily 1 group I member 2)
- PPARA (peroxisome proliferator activated receptor alpha)
- PIAS2 (protein inhibitor of activated STAT 2)
- RXRA (retinoid X receptor alpha)
- SUMO2 (small ubiquitin like modifier 2)
- HDAC4 (histone deacetylase 4)
